Disease: isolated megalencephaly
Species: Homo sapiens
Database: GenCC gene-disease validity submissions
Identifier: MONDO:0017089

Genes (1):
- TBC1D7 (TBC1 domain family member 7): supportive (autosomal recessive, Orphanet) PMID:23687350
